GO term: purine nucleoside monophosphate metabolic process
Species: Xenopus tropicalis
Database: Gene Ontology annotations
Description: The chemical reactions and pathways involving purine nucleoside monophosphate, a compound consisting of a purine base linked to a ribose or deoxyribose sugar esterified with phosphate on the sugar.
Identifier: GO:0009126
Synonyms: purine nucleoside monophosphate metabolism
Parent terms: is a nucleoside monophosphate metabolic process
Child terms with annotated genes: purine nucleoside monophosphate biosynthetic process (24); purine nucleoside monophosphate catabolic process (1); purine ribonucleoside monophosphate metabolic process (30); purine deoxyribonucleoside monophosphate metabolic process (1)
Aspect: biological process
Evidence codes: IEA electronic annotation

Genes annotated directly (2):
- nt5c2 (5'-nucleotidase, cytosolic II): acts upstream of or within, IEA
- nt5dc4 (5'-nucleotidase domain containing 4): acts upstream of or within, IEA

Further genes annotated to more specific terms (29):
- paics.2 (phosphoribosylaminoimidazole carboxylase, phosphoribosylaminoimidazole succinocarboxamide synthetase, gene 2)
- LOC116408752 (trifunctional purine biosynthetic protein adenosine-3-like)
- impdh2 (IMP (inosine 5'-monophosphate) dehydrogenase 2)
- impdh1 (inosine monophosphate dehydrogenase 1)
- adk (adenosine kinase)
- ampd3 (adenosine monophosphate deaminase 3)
- pfas (phosphoribosylformylglycinamidine synthase)
- adsl (adenylosuccinate lyase)
- ak2 (adenylate kinase 2)
- ada (adenosine deaminase)
- LOC100485140 (trifunctional purine biosynthetic protein adenosine-3)
- paics (phosphoribosylaminoimidazole carboxylase and phosphoribosylaminoimidazolesuccinocarboxamide synthase)
- nt5e (5'-nucleotidase, ecto (CD73))
- ak1 (adenylate kinase 1)
- hprt1 (hypoxanthine phosphoribosyltransferase 1)
- atic (5-aminoimidazole-4-carboxamide ribonucleotide formyltransferase/IMP cyclohydrolase)
- aprtl (adenine phosphoribosyltransferase like)
- adss2 (adenylosuccinate synthase 2)
- nudt2 (nudix hydrolase 2)
- ampd2 (adenosine monophosphate deaminase 2)
- gmps (guanine monophosphate synthase)
- LOC100145149
- adss1 (adenylosuccinate synthase 1)
- ak4 (adenylate kinase 4)
- aprt (adenine phosphoribosyltransferase)
- ampd1 (adenosine monophosphate deaminase 1)
- gart (phosphoribosylglycinamide formyltransferase, phosphoribosylglycinamide synthetase, phosphoribosylaminoimidazole synthetase)
- ppat (phosphoribosyl pyrophosphate amidotransferase)
- ak3 (adenylate kinase 3)
